Organism: Danio rerio
Source: FishEnrichr library GO Biological Process GeneRIF Predicted zscore
Set type: genes predicted for the term from their co-expression with genes already linked to it

Genes (109):
sdc2, serpine1, hmcn2, col4a5, fzd2, igf2b, creb3l2, loxl3b, lamb1a, fosl2, igf2bp1, hgfa, mmp14b, cdh2, dlx3b, sec31a, mdka, klf6a, amotl2a, itga8, sox9a, pdgfra, yap1, notch3, myo1b,
fzd7a, zbtb16a, plod1a, cdon, pdgfrb, myh10, mmp2, hes1, fn1a, inppl1a, dlx5a, mmp14a, ackr3b, selenon, socs3a, crispld2, pcdh18b, dlx2a, slit3, lrp5, col18a1a, cxcl18b, dusp6, fosab, cav1,
hspg2, tgfb3, ajuba, wt1a, wls, crip2, gli2a, sparc, boc, spry4, col4a6, jag1b, fermt2, gpc4, fgfr2, hey1, foxc1b, meis1b, enpp2, frem3, ednraa, ltbp3, sdc4, kank3, adgra2,
jam3b, krt8, egfra, hapln1a, wnt5b, tcf21, gli2b, col12a1a, smad1, fbn3, itgb1a, jdp2b, smo, crabp2a, egr1, serpinh1b, fn1b, sulf1, frem1b, col1a1a, lum, acvrl1, hoxd4a, piezo1, ephb4b,
prdm5, vclb, net1, ehd1b, dpt, col1a1b, pard6gb, col2a1b, ccdc80

Set: glycosaminoglycan catabolic process (GO:0006027)
